Organism: Homo sapiens
Source: Enrichr library lncHUB lncRNA Co-Expression
Set type: genes whose expression correlates most with the named gene across public RNA-seq samples
Resource: https://amp.pharm.mssm.edu/lnchub/

Genes (100):
AGAP4, AGAP5, AGAP6, ARL17A, ARL17B, ATG16L2, C20orf203, C2orf92, CARF, CCDC191, CCDC200, CENATAC, CLK4, COL24A1, DDX17, DENND3, DMTF1, DNAH1, DNHD1, DOC2A, DYNC2I1, FAM193B, FAM228B, FAM229A, FKBP6,
FLT3, FNBP4, GABRR2, GNRH1, HEMK1, HSF4, INTS3, L3MBTL1, LENG8, LRRC37A, LRRC37A2, LRRC37A3, LRRC37B, LUC7L3, LY6G5B, MDM4, MED13L, MSH5, MSH5-SAPCD1, MYO15B, NFKBID, NKTR, NLRC3, NPIPB11, NPIPB12,
NPIPB13, NPIPB2, NPIPB3, NPIPB4, NPIPB5, NPIPB6, NPIPB8, NPIPB9, PAN3, PATL2, PCED1A, PHYKPL, PILRB, PJVK, PNISR, POLG2, PPP1R3E, PROCA1, RAB37, RABL2A, RAD52, RASGRP2, RBM33, RGL4, RNPC3,
S100PBP, SEC31B, SH3BP2, TAS2R5, TEX52, TFEC, TMC8, TRIM52, TRIM66, TRIM73, TSSK3, TSSK4, TTC24, TTLL3, UBA7, WDR73, WDR91, ZMAT1, ZNF169, ZNF333, ZNF337, ZNF354B, ZNF546, ZNF83, ZNF862

Gene list: LINC00173
